Gene list: GOBP_NEGATIVE_REGULATION_OF_RAC_PROTEIN_SIGNAL_TRANSDUCTION
Species: Homo sapiens
Database: MSigDB 2026.2.Hs, GO biological process
Description: negative regulation of Rac protein signal transduction
Exact source: GO:0035021

Members (5):
ARHGAP24, ARHGAP44, MIR21, MIR29B1, STMN3
